Organism: Homo sapiens
Source: Gene Ontology annotations
Aspect: molecular function
Evidence codes: IBA biological aspect of ancestor; IDA direct assay; IEA electronic annotation; IMP mutant phenotype; IPI physical interaction; ISS sequence or structural similarity; NAS non-traceable author statement; TAS traceable author statement

Genes annotated directly (55):
- ACHE (acetylcholinesterase (Yt blood group)): enables, IDA PMID:12524166
- ADAM9 (ADAM metallopeptidase domain 9): enables, IMP PMID:15361064
- ADGRG1 (adhesion G protein-coupled receptor G1): enables, ISS; IEA
- ADGRG6 (adhesion G protein-coupled receptor G6): enables, ISS
- AEBP1 (AE binding protein 1): enables, IDA PMID:29606302
- ANTXR1 (ANTXR cell adhesion molecule 1): enables, IDA PMID:16762926
- C1QTNF1 (C1q and TNF related 1): enables, IDA PMID:16195328
- CCBE1: enables, IDA PMID:21778431
- CD44 (CD44 molecule (IN blood group)): enables, NAS PMID:2471973
- CHADL (chondroadherin like): enables, IDA PMID:25451920
- COCH (cochlin): enables, IDA PMID:22610276
- COL14A1: enables, NAS PMID:2187872
- COL5A3: enables, NAS PMID:10722718
- COL6A1: enables, IPI with COL6A2 PMID:18400749
- COL6A2: enables, IPI with COL6A1 PMID:18400749
- COMP (cartilage oligomeric matrix protein): enables, IDA PMID:11084047
- CRTAP (cartilage associated protein): contributes to, IBA
- CTSB (cathepsin B): enables, IDA PMID:22952693
- CTSK (cathepsin K): enables, IDA PMID:22952693
- CTSL (cathepsin L): enables, IDA PMID:22952693
- CTSS (cathepsin S): enables, IDA PMID:22952693
- DDR1 (discoidin domain receptor tyrosine kinase 1): enables, IMP PMID:12065315; IDA PMID:9659899; IBA; IEA
- DDR2 (discoidin domain receptor tyrosine kinase 2): enables, IDA PMID:20004161; IBA; IEA
- DSPP (dentin sialophosphoprotein): enables, TAS PMID:9879917; IBA
- FN1 (fibronectin 1): enables, NAS PMID:3024962
- GP6 (glycoprotein VI platelet): enables, TAS PMID:11027634; TAS PMID:9153205; IEA
- ITGA1 (integrin subunit alpha 1): enables, TAS PMID:8428973; IEA
- ITGA10 (integrin subunit alpha 10): enables, TAS PMID:9685391
- ITGA11 (integrin subunit alpha 11): enables, TAS PMID:10464311; IMP (has input collagen type I trimer; occurs in myoblast; has input collagen type IV trimer; occurs in myoblast) PMID:11518510
- ITGA2 (integrin subunit alpha 2): enables, IMP (has input collagen type I trimer; occurs in myoblast; has input collagen type IV trimer; occurs in myoblast) PMID:11518510; TAS PMID:9391074; IEA
- LACRT (lacritin): enables, IDA PMID:11419941
- LOX (lysyl oxidase): enables, IDA PMID:31152061
- LRRC15 (leucine rich repeat containing 15): enables, IDA (has input collagen type IV trimer) PMID:16098915
- LUM (lumican): enables, IDA PMID:10892350; IBA
- MMP12 (matrix metallopeptidase 12): enables, IPI with COL1A1 PMID:19932771; IPI with COL3A1 PMID:19932771; IPI with COL1A2 PMID:19932771
- MMP13 (matrix metallopeptidase 13): enables, IDA PMID:9065415
- MMP9 (matrix metallopeptidase 9): enables, TAS PMID:2551898
- MRC2 (mannose receptor C-type 2): enables, IDA PMID:10636902; IDA PMID:12972549; IEA
- NID1 (nidogen 1): enables, IDA PMID:22952693; IEA
- NID2 (nidogen 2): enables, TAS PMID:9733643; IEA
- P3H1 (prolyl 3-hydroxylase 1): contributes to, ISS (has input CRTAP; has input PPIB) PMID:15044469
- P3H4 (prolyl 3-hydroxylase family member 4 (inactive)): contributes to, IBA
- PAK1 (p21 (RAC1) activated kinase 1): enables, IPI with PGAM1 PMID:12189148
- PCOLCE (procollagen C-endopeptidase enhancer): enables, IDA PMID:12393877; IBA; IEA
- PCOLCE2 (procollagen C-endopeptidase enhancer 2): enables, IDA PMID:12393877; IBA; IEA
- PDGFA (platelet derived growth factor subunit A): enables, IDA PMID:8900172
- PDGFB (platelet derived growth factor subunit B): enables, IDA PMID:8900172
- PODN (podocan): enables, IDA PMID:15063725
- PPIB (peptidylprolyl isomerase B): contributes to, ISS (has input CRTAP; has input P3H1)
- SERPINH1 (serpin family H member 1): enables, NAS PMID:1309665; NAS PMID:7656593; IEA
- SPARC (secreted protein acidic and cysteine rich): enables, IDA PMID:7034958; IDA PMID:9501084
- TGFBI (transforming growth factor beta induced): enables, IPI with COL6A5 PMID:19478074
- TMEM131 (transmembrane protein 131): enables, IPI with COL1A2 PMID:32095531
- USH2A (usherin): enables, IDA PMID:14676276; IEA
- VWF (von Willebrand factor): enables, IDA PMID:2056120

Genes annotated directly: enables, IEA (9):
SMAD3, VTN, RELL2, TNXB, ECM2, SMAD7, SMAD4, AP1G1, HSD17B12

Complexes and other annotated entities (7):
- Laminin111-nidogen complex: enables, NAS PMID:2119632
- Laminin211-nidogen complex: enables, NAS PMID:2119632
- Laminin221-nidogen complex: enables, NAS PMID:2119632
- Thrombospondin 1 complex: enables, NAS PMID:15094115
- Thrombospondin 2 complex: enables, NAS PMID:15094115
- Thrombospondin 3 complex: enables, NAS PMID:15094115
- Thrombospondin 4 complex: enables, NAS PMID:15094115

Further genes annotated to more specific terms (2):
ITGB1, THBS1

GO term: collagen binding
Binding to collagen, a group of fibrous proteins of very high tensile strength that form the main component of connective tissue in animals. Collagen is highly enriched in glycine (some regions are 33% glycine) and proline, occurring predominantly as 3-hydroxyproline (about 20%).
Identifier: GO:0005518
Parent terms: is a protein-containing complex binding
Child terms with annotated genes: collagen V binding (2); collagen binding involved in cell-matrix adhesion (5)
